Disease: acute monocytic leukemia
Species: Caenorhabditis elegans
Database: Alliance of Genome Resources disease annotations
Description: A monocytic leukemia where the majority of monocytic cells are promonocytes.
Identifier: DOID:8864
Synonyms: acute monoblastic leukemia; acute monoblastic leukemia and acute monocytic leukemia; acute monoblastic leukemias; acute monocytic leukaemia; acute monocytic leukaemia without mention of remission; acute monocytic leukemia, FAB M5
Parent terms: is a monocytic leukemia; is a acute myeloid leukemia
Evidence codes: IEA electronic annotation

Associated genes (1):
- zfp-1 (Zinc finger protein zfp-1): implicated via orthology, IEA based on MLLT10 (Hsa)
